Gene list: primitive heart tube
Species: Danio rerio
Database: FishEnrichr library Anatomy GeneRIF
Set type: genes linked to the term through PubMed papers that mention both

Genes (26):
192346, add3a, aqp8a.1, bmp4, cdh5, chsy1, ctnnb1, erbb2, fbn3, gna13b, has2, leo1, med10, mef2ca, mef2cb, meis1b, npnta, nppa, nppb, paf1, s1pr2, spns2, tal1, tbx1, tbx2b,
tbx5a
